# myoclonic dystonia 34

Organism: Xenopus laevis
Source: Alliance of Genome Resources disease annotations
Evidence codes: IEA electronic annotation

A dystonia characterized by childhood-onset dystonia primarily involving the hands and neck, with a fast tremor with superimposed myoclonus that has material basis in heterozygous mutation in the KCNN2 gene on chromosome 5q22.

Associated genes (2):
- kcnn2.L (potassium channel, calcium activated intermediate/small conductance subfamily N alpha, member 2 L homeolog): implicated via orthology, IEA based on KCNN2 (Hsa)
- kcnn2.S (potassium channel, calcium activated intermediate/small conductance subfamily N alpha, member 2 S homeolog): implicated via orthology, IEA based on KCNN2 (Hsa)

Identifier: DOID:0060957
Synonyms: DYT34
Parent terms: is a autosomal dominant disease; is a myoclonic dystonia
